Organism: Homo sapiens
Source: Human Phenotype Ontology gene annotations

Genes with this phenotype in their diseases (2):
- DST (dystonin): hereditary sensory and autonomic neuropathy type 6 (OMIM:614653, 2/3)
- LIFR (LIF receptor subunit alpha): Stüve-Wiedemann syndrome 1 (OMIM:601559)

Phenotype: Blotching pigmentation of the skin
Identifier: HP:0007610
Parent terms: is a Abnormal skin pigmentation
